Organism: Rattus norvegicus
Source: Gene Ontology annotations
Aspect: biological process
Evidence codes: IBA biological aspect of ancestor; IEA electronic annotation; ISO sequence orthology; ISS sequence or structural similarity

Genes annotated directly (8):
- Mbd2 (methyl-CpG binding domain protein 2): involved in, IBA; IEA; ISO
- Mbd3 (methyl-CpG binding domain protein 3): involved in, IBA
- Trim28 (tripartite motif-containing 28): involved in, ISS; IEA; ISO
- Suz12 (SUZ12 polycomb repressive complex 2 subunit): involved in, IBA
- Tex15 (testis expressed 15, meiosis and synapsis associated): acts upstream of or within positive effect, ISO
- Dnmt3l (DNA methyltransferase 3 like): involved in, ISS; ISO
- Dnmt3a (DNA methyltransferase 3 alpha): acts upstream of or within, ISO | involved in, IEA; ISO
- Mbd3l1 (methyl-CpG binding domain protein 3-like 1): involved in, IBA

Genes annotated directly: involved in, IEA; ISO (7):
Atf7ip Bend3 Ehmt1 Ehmt2 Ppm1d Setdb1 Smarca5

Genes annotated directly: acts upstream of or within, ISO (5):
Bmi1, Dnmt3b, Ezh2, Kmt2b, Ctcf

Genes annotated directly: involved in, ISO (4):
Baz2a, Dnmt1, Hdac1, Hells

Further genes annotated to more specific terms (14):
C1h19orf84, Ddx4, Dnmt3c, Fkbp6, Mael, Mov10l1, Piwil2, Piwil4, Spin1, Spocd1, Tdrd1, Tdrd12, Tdrd5, Tdrd9

GO term: DNA methylation-dependent constitutive heterochromatin formation
Formation of constitutive heterochromatin by a pathway that includes methylation of genomic DNA such as CpG islands.
Identifier: GO:0006346
Synonyms: DNA methylation-dependent heterochromatin assembly; DNA methylation-dependent heterochromatin formation
Parent terms: is a constitutive heterochromatin formation
Child terms with annotated genes: gene silencing by piRNA-directed DNA methylation (18)
